# regulation of development, heterochronic (GO:0040034)

Organism: Caenorhabditis elegans
Source: WormEnrichr library GO Biological Process 2018
Set type: genes annotated to a Gene Ontology biological process

Genes (18):
lin-41 xrn-2 lin-29 lin-46 daf-12 dre-1 nhl-2 lin-28 lin-14 sea-2 sel-7 sop-2 lin-66 dcr-1 lin-42 hbl-1 daf-2 pash-1
